Organism: Homo sapiens
Source: Harmonizome dataset COSMIC Cell Line Gene Mutation Profiles
Set type: cell line
Association: gene-cell line associations by mutation of gene in cell line
Measurement: gene mutation by data aggregation

Genes (1031):
KATNIP, CLDN2, SSTR3, RNF157, PPP6R2, SLC27A3, PTBP1, MPPED1, IRAK1BP1, ENTREP1, HYAL4, TCHH, HASPIN, PDIA4, ZNF583, FRAS1, MST1, PLCE1, ZNF416, ADAMTS4, PICALM, EP400, TMEM192, OSTN, CCDC39,
CALHM4, POLE, RNF180, OR14I1, CRTC3, TMEM147, ABCF1, DNAH3, ANKS1A, PRRC2A, ETV6, GALC, NALCN, CCNG1, NSUN5P2, ANKRD30B, GZMA, WIPF1, RTTN, KIR3DL1, MCF2, SPATA16, RBM44, SLC22A1, ATP13A4,
SOS1, TNRC6C, PDE6B, CLSTN2, VIRMA, ANKRD10, DOCK10, PRR14L, MUC15, IGF2R, ZNF473, GPR52, P4HA3, ZNF275, ALMS1, EPSTI1, UGT2A1, INTU, DAB1, SIAH2, CASQ1, NPAS3, SYNE3, TRA2B, PPP1R9A,
RYR3, CYP2A7, NOTCH2, TDRD12, LRRC7, PNMA1, GREB1, CTNNBL1, GRID2IP, PRUNE2, FGF23, ADCY2, DNAH9, PRAMEF1, LRP1B, TICAM1, TRIO, CRIP3, FHDC1, CBY2, CSDE1, UNC5D, SNRPA, KRT25, GGT5,
ASPM, CDSN, FAM234A, ECM2, SPHK2, DYNC2I1, SOX17, CELSR1, MTO1, DNAH11, KLHL7, KCNQ1, DHX38, ELAPOR2, TAS2R31, AP2A2, FAT4, FREM3, ITGB3, CCR6, DISP1, SCN5A, KEL, CARMIL3, DNAH10,
ACSL5, RAD18, BATF2, TOR1AIP2, ACCS, TNFRSF13B, ARHGEF40, PDCL, NEK10, TSHZ3, FRG2C, NXPE4, RRP12, TECR, PDE11A, MYH3, IFIT1B, TMEM131, PNPLA7, AGAP3, MCHR2, HLA-A, MORC4, FUT3, CTR9,
IL1RAPL1, SI, USHBP1, FLT1, LSM14B, ABI3, ADCY1, FAM193A, NHSL3, AP2M1, LAMB3, ACIN1, FIGN, KRTAP4-2, CNKSR3, SORBS2, MEP1A, KRTAP16-1, VTN, NRAP, CTBP2, RNF168, PCDH11X, TMEM35A, FLNB,
ATP1A2, CELF2, CACNA1G, MTERF3, MUC4, ANXA6, SDHAF3, SLC26A5, CYP4F2, SPEN, MARF1, ACSBG1, CSMD2, NINL, SRP72, PLA2G4F, RP1L1, ZNF208, RYR1, STAB2, DLAT, CHL1, POLD2, IREB2, SLC29A3,
RTL9, ARHGEF2, PTPRD, COL15A1, GZMH, AP1B1, AMBP, AFF4, KCNH2, IL18RAP, MUC6, OR5H6, CYP2J2, TACR1, SPTA1, CABP1, ROR2, MAPK11, SHANK2, KCNT1, ARPP21, PKHD1, RELT, SMARCA4, ABLIM1,
TENM1, PCLO, ZAR1L, TMEM200B, CDH12, LDHB, TAS1R2, ZNF461, TTN, CSPP1, GNL1, CDCA7L, GUCY1A1, SVEP1, ZNF57, MUC3B, MGA, VRK1, KRTAP10-3, PCDHB18P, COL27A1, MYL6, TMEM231, AP3B2, CCDC33,
FCRLA, ESRP2, ZFHX3, SLC5A1, MYO7A, CDH5, CAPRIN2, CLP1, ZNF572, CD163L1, GATA2, CASZ1, WDR27, WNT8A, KATNA1, ANKRD7, ATP6V0A1, CTNNA3, OR7C2, NLRC5, XYLT2, LGSN, GRM4, KRT76, SLFN11,
DHRS7B, MYOZ2, MCTP2, TRIM10, D2HGDH, EML2, ZNF512B, SRBD1, BCAM, AKAP7, SLC2A2, USP29, USH2A, MYH9, ADGRA1, CADPS2, CFAP65, RHPN2, NR2C1, ANKRD12, CDK10, KCTD1, ZNF534, ASAH2B, SEC16A,
PLEKHG2, ZNF33B, TP53, FMNL1, LAMA1, LPCAT1, HGS, ROBO4, ATP13A3, PLEKHH1, UCP2, GH2, ITPKB, GMIP, CARTPT, ANKMY1, MARCHF8, CCDC3, SF3B1, MYT1L, CLTCL1, CREB5, HYDIN, MZF1, ADGRA3,
SUPT5H, NECTIN1, ARHGAP32, TFIP11, AQP2, PCDH15, TRIP11, GABRA1, VWF, SGCZ, DNAH14, MTIF3, PACRGL, PDS5B, ERP44, NUP210, CTNND1, IFFO2, LRFN4, PADI4, HRNR, ZNF527, RNF213, SNTG1, PHLPP1,
PRDM13, PHF12, IL25, FER, MLLT3, MYLK, MYOCD, CES1, SPAST, EIF2AK2, UGT2B4, ZNF345, SLC35F1, ADAM21, SPPL2C, ZNF568, CHEK2, PCSK1, SEMA3C, MAP3K12, IKBKE, RFX1, SLC39A4, ARHGEF7, ZNF823,
HEATR4, DCC, GRM8, ABCC11, DPPA4, TSC2, IPO7, TNFRSF8, PKHD1L1, IMPG2, KDM4E, LRWD1, AKAP8, LRRC46, DTHD1, RPS6KA5, KLHL4, TAF2, NLRP14, ERAP1, ETS1, UBASH3B, MYBPC3, ATP10D, OLFML1,
KSR1, TTC17, HAO2, KPRP, IDUA, ATAD3A, ADGRB1, TAS2R16, NFATC4, DAGLA, OGDHL, RHOA, KIF26A, CCDC27, TBC1D16, PARP10, JAKMIP1, BLTP3B, DNASE2, MYBPC1, ARMC10, ZFHX4, CEP78, MBNL1, SALL1,
RPH3A, RANBP2, GSPT2, ABCD2, TRO, OR2AG2, FUT6, ACAD10, RRP8, SCG3, ATP10B, KIF4B, GSE1, CTNND2, SLC17A2, CD1E, NUTM2F, SPTBN5, MPHOSPH9, DCDC1, SH3BP4, NOTCH1, SERPINB6, NECAP1, IL36R,
ZUP1, GLMN, BAG6, CUBN, FERMT2, STRADA, DNAH17, LAMTOR3, OTOGL, RNF152, PRDM9, ASTN2, SPECC1, EMILIN1, TRIM68, DPP6, HEATR5A, CHD1L, COL5A3, ALPK3, ADGRV1, ERCC4, RBMS2, NPHP3, MRGPRD,
ZNF41, BAG1, SLC6A13, OR4C16, STAB1, VIT, TAS2R3, SPAG16, VWA5B2, CCDC12, NACA, ZNF606, DPP8, L3MBTL4, PCDHA7, PARP4, KHSRP, ST7L, SLC25A48, SENP6, TTLL7, BDH2, BPHL, RHO, PDE4DIP,
TRRAP, OPRM1, NLRP4, GPATCH2L, DNAH5, NUP155, RBL1, TBCEL, BTBD3, MYH13, RAD51AP2, CSPG4, RAB11B, ZNF639, HSPA14, FCRL2, GOLM1, DCHS2, PROS1, CCDC63, KPNA2, RYR2, PKLR, SPAG9, SPTBN1,
MAP1A, ANKRD53, CDH9, KRTAP10-4, ZNF644, KRT79, SLC7A14, XRRA1, CGB2, TBXT, MAGEC1, SMG1, ACO1, TES, CX3CL1, LPA, DSC3, FAT3, KIAA0586, CORO1B, SHANK1, COL14A1, MRPL32, MBD6, NUP50,
MAPK8IP3, IWS1, GSN, UBAP2, ZNF616, MUC19, CSMD3, OR2F1, CEP126, CYP4A22, ZNF485, PCDHA8, OR6C70, ZNF717, ZNF596, HIF1A, TDRD6, CPN2, LRBA, SCPEP1, TSHR, ASL, SLC15A5, ZNF454, MYH4,
POT1, CELSR3, MYH2, SCN9A, MED12L, KIT, A2ML1, SLC4A10, DIABLO, UGGT1, KBTBD13, RSAD1, SIGLEC7, P2RX2, CDC37L1, JAK3, APC2, MLH3, VENTX, FOXO3, BCAR1, MAS1, SLC25A51, MUC16, SIDT1,
SERPINA10, SLC6A20, NCKAP5, CACNA1B, TTBK2, TRIM24, PHLPP2, BRINP3, CATSPER1, CCDC73, TBC1D17, C1QTNF9, UBE2SP2, NDUFB7, CDH23, ZNF721, MYO5A, SPNS3, TLR4, LGALS3BP, MOXD1, PIK3C2G, SYTL1, NRP1, MSX2,
RASAL2, EGLN3, NALF1, TTBK1, PLXNB3, MAN1A1, PER1, SUN5, TRIM37, RAD1, WFDC6, KCNIP4, CFAP52, CDH3, COL6A6, ABCA9, UBE2S, SRCAP, MUC17, PCSK5, COPG1, TXLNA, DYNC1LI2, KIR3DL2, PRCP,
FOXD4L1, CEBPZ, DACT2, ZNF177, ANO8, SEPTIN9, UNC13B, ESRRB, TM7SF3, LRRC41, FBXL3, SERPINA4, KRT17, KALRN, RP1, MYO1F, ZDHHC5, FKBP4, RAPGEF3, MTPAP, AHNAK2, SENP7, ABCA7, CADM2, CRNN,
CEP20, OLFM3, RNF20, FAM50B, ITGA5, ABCB1, S1PR1, EXOSC5, IL16, SPTAN1, IGHMBP2, TPP2, PDZD8, DNHD1, DKC1, MAGEB18, AGMO, SLCO2A1, DBN1, LOXHD1, APCS, CSMD1, TUBGCP6, LMOD2, PKDREJ,
HLA-C, DNAJA1, PPP1R15B, CPEB1, ADAM29, KDM5B, PCDHGA4, BRCA1, SORBS3, SLX4, HOXD4, ZBTB9, JSRP1, LAMA3, HADHB, NPFF, GRID2, SLC29A1, MIXL1, ZNF223, GKAP1, ZNF221, RECQL5, TMEM72, KCNA6,
TNR, ARSA, CEP95, POGLUT3, GSG1L, C2CD3, KRTAP25-1, WRAP73, AMZ2, COL11A1, CIP2A, BDKRB2, RERE, PRKAG2, ZC2HC1B, LRRC37B, CCDC80, NMT2, TLR1, ERP27, PMS2P3, GAB2, HOXA6, SLC20A2, MDC1,
RGS4, KTN1, TMEM270, POU1F1, ZNF2, AP5M1, ADGRB2, ZNF436, PAPLN, OIT3, VASH1, NOL11, DOCK6, NRROS, SOX5, COL5A1, PAPPA, UBA6, AP2B1, FRMPD1, VEZT, LMCD1, SIPA1L2, TRIOBP, EIF4E1B,
WDR17, MTAP, METTL15, PALB2, LAMB2, MYSM1, VASH2, CKS2, FAM13B, RIPPLY3, ZNF493, LRRC18, PMFBP1, CDH18, ACAN, MYOM1, ALDH9A1, NWD1, VRTN, ZNF17, HGF, SHISA9, HFE, DMRTB1, NAALADL2,
PIWIL4, ZNF276, PFAS, RHBDD3, MCM2, DYRK1B, ZNF665, SLC10A3, NEUROD6, POLR3B, OR7A2P, TNNT2, FAM90A20, ZZEF1, LINGO1, CSTA, CLUH, ZIC5, HEATR6, ZNF462, ZNF599, ANXA9, MAGEA4, RAD52, SFXN3,
ZNRF4, OR5K3, NUDT19, GFRA1, ABCA13, UNC80, RELN, MYH6, EPRS1, NT5DC3, KLF3, GRK1, KIF5C, RGS11, ACTL7A, ERP29, TCERG1L, GPN3, SLIT1, HVCN1, PAFAH1B3, RDH13, NELL2, GAGE2D, TNIK,
KIF20A, OR51Q1, ARID2, TMEM132A, METAP1, CCNP, FCHO1, ATP11C, TRIM22, FLG, KIR2DL4, TLCD1, TMEM190, EPHB1, CDH15, CCT8L2, RELB, RPS29, ZNF222, SLC2A7, ZNF775, DDR1, LPCAT2, L1CAM, ZNF724,
SYS1, VEGFC, TMCC1, ADIPOQ, ADGRL2, NOS3, RIMS2, EGFLAM, AKAP6, CCNB3, UGT2B28, FHL3, UXS1, TAS2R30, BMP6, APEX1, FGD4, GRIN2A, PCDHGA12, ZNF629, SFMBT2, SLFN13, KRTAP10-2, SRRM2, COG1,
POU2F1, HCLS1, RPP38, ANKIB1, OR10J5, ERN1, MYL10, PSMD14, PLPP2, SMARCB1, TIE1, MYOM2, ZNF749, MUC3A, KCTD10, COLGALT1, CYP2A7P1, GPR179, ZNF574, ODAD3, LAMA2, CCDC70, RCOR1, SYT6, SLC19A1,
CDC25B, IGSF21, ARHGAP20, OR4S2, FRG1, MGMT, CYP27A1, SRPK1, ZFP57, OR5I1, MGAM, PRIM1, NOTCH3, ZCCHC4, PRKD1, C1S, TNXB, POLE3, BSN, HOXA5, TTC3, MEF2A, MATN1, SLIT2, SPATA31D4,
SLC1A5, ADAMTSL1, PLD1, BAZ2A, NBEAL2, RNASEL, SETD1B, MUC12, OR51B2, CD276, OR4D5, SLC6A4, ELK1, NAA16, ADAMTS10, EPHA6, COG2, NUP210L, PLSCR3, MACF1, CRB1, COL4A2, SP110, PDLIM5, ZNF138,
ILF2, CARD11, POLRMT, ZMYND11, PRSS54, USP24, HMCN1, PTPRK, IRF7, GCLM, PHF21A, CDH22, DSP, AMY2B, OCM2, DDX21, TPTE, WDR11, VPS13A, PNMA8B, CAP2, NEK7, EMC1, RRAGD, UNC13A,
FANCB, TAPBPL, CTRL, SLC38A7, OR9Q2, PAN2, STXBP5, PSMB8, EMB, DMBT1, RERGL, TSNAX, GALR2, CHST5, XIRP2, RTN1, NSMAF, SLC14A1, CSF1R, SNAP91, PTPRM, SPATA31D1, NYNRIN, TCF20, PTCHD3,
ZNF48, MCHR1, DEFB117, USP53, NOC2L, UNC5C

Gene set: KYSE-140
disease: carcinoma, squamous cell (Cell Line Ontology, CLO_0007128)
